Infantile myofibromatosis
Homo sapiens, Enrichr library Rare Diseases AutoRIF Gene Lists

Set type: genes associated with a disease
Resource: https://amp.pharm.mssm.edu/geneshot/

Genes (70):
- ANTXR2 (ANTXR cell adhesion molecule 2)
- UBC (ubiquitin C)
- MYOD1 (myogenic differentiation 1)
- ACVRL1 (activin A receptor like type 1)
- STAT3 (signal transducer and activator of transcription 3)
- POMC (proopiomelanocortin)
- ACVR1 (activin A receptor type 1)
- LMNA (lamin A/C)
- PTPRG (protein tyrosine phosphatase receptor type G)
- TPM3 (tropomyosin 3)
- MSN (moesin)
- PALM (paralemmin)
- MDM2 (MDM2 proto-oncogene)
- AGA (aspartylglucosaminidase)
- PMS2 (PMS1 homolog 2, mismatch repair system component)
- MYH10 (myosin heavy chain 10)
- ANG (angiogenin)
- MYOG (myogenin)
- CTNNB1 (catenin beta 1)
- DCC (DCC netrin 1 receptor)
- FUS (FUS DNA/RNA binding protein)
- LAT (linker for activation of T cells)
- SMS (spermine synthase)
- C7 (complement C7)
- KY (kyphoscoliosis peptidase)
- CARMIL2 (capping protein regulator and myosin 1 linker 2)
- POLE (DNA polymerase epsilon, catalytic subunit)
- PDGFRB (platelet derived growth factor receptor beta)
- MSH6 (mutS homolog 6)
- PDPN (podoplanin)
- REN (renin)
- MYC (MYC proto-oncogene, bHLH transcription factor)
- MOK (MOK protein kinase)
- C2 (complement C2)
- CIT (citron rho-interacting serine/threonine kinase)
- FGF2 (fibroblast growth factor 2)
- MLH1 (mutL homolog 1)
- BAX (BCL2 associated X, apoptosis regulator)
- CAD (carbamoyl-phosphate synthetase 2, aspartate transcarbamylase, and dihydroorotase)
- F3 (coagulation factor III, tissue factor)
- APC (APC regulator of Wnt signaling pathway)
- CD68 (CD68 molecule)
- GLI1 (GLI family zinc finger 1)
- ALK (ALK receptor tyrosine kinase)
- BRAF (B-Raf proto-oncogene, serine/threonine kinase)
- NTRK1 (neurotrophic receptor tyrosine kinase 1)
- RET (ret proto-oncogene)
- NF1 (neurofibromin 1)
- ETV6 (ETS variant transcription factor 6)
- CD36 (CD36 molecule (CD36 blood group))
- LUM (lumican)
- NTRK3 (neurotrophic receptor tyrosine kinase 3)
- CAST (calpastatin)
- SRC (SRC proto-oncogene, non-receptor tyrosine kinase)
- CD34 (CD34 molecule)
- NBN (nibrin)
- MSH2 (mutS homolog 2)
- OLAH (oleoyl-ACP hydrolase)
- MOS (MOS proto-oncogene, serine/threonine kinase)
- BCR (BCR activator of RhoGEF and GTPase)
- CCN2 (cellular communication network factor 2)
- ACTA2 (actin alpha 2, smooth muscle)
- CCS (copper chaperone for superoxide dismutase)
- NOTCH3 (notch receptor 3)
- STAT6 (signal transducer and activator of transcription 6)
- WT1 (WT1 transcription factor)
- NMS (neuromedin S)
- NDRG4 (NDRG family member 4)
- ACTB (actin beta)
- GFAP (glial fibrillary acidic protein)
